Disease: brain small vessel disease 3
Species: Xenopus laevis
Database: Alliance of Genome Resources disease annotations
Description: A brain small vessel disease characterized by impaired basement membrane morphology resulting in increased fragility of cerebral blood vessels and an increased risk of intracranial bleeds of variable severity that has material basis in homozygous or compound heterozygous mutation in the COLGALT1 gene on chromosome 19p13.11.
Identifier: DOID:0112315
Synonyms: BSVD3; COLGALT1-RELATED CONDITION
Parent terms: is a autosomal recessive disease; is a brain small vessel disease
Evidence codes: IEA electronic annotation

Associated genes (2):
- colgalt1.S (collagen beta(1-O)galactosyltransferase 1 S homeolog): implicated via orthology, IEA based on COLGALT1 (Hsa)
- colgalt1.L (collagen beta(1-O)galactosyltransferase 1 L homeolog): implicated via orthology, IEA based on COLGALT1 (Hsa)
